GO term: bicarbonate transmembrane transporter activity
Species: Xenopus tropicalis
Database: Gene Ontology annotations
Description: Enables the transfer of bicarbonate from one side of a membrane to the other. Bicarbonate is the hydrogencarbonate ion, HCO3-.
Identifier: GO:0015106
Synonyms: hydrogencarbonate transmembrane transporter activity
Parent terms: is a transmembrane transporter activity
Child terms with annotated genes: monoatomic cation:bicarbonate symporter activity (13); bicarbonate:monoatomic anion antiporter activity (12)
Aspect: molecular function
Evidence codes: IBA biological aspect of ancestor; IEA electronic annotation

Genes annotated directly (5):
- slc26a10 (solute carrier family 26 member 10): enables, IBA
- slc4a8 (solute carrier family 4, sodium bicarbonate cotransporter, member 8): enables, IEA
- slc4a10 (solute carrier family 4, sodium bicarbonate transporter, member 10): enables, IEA
- slc4a1 (solute carrier family 4 member 1 (Diego blood group)): enables, IBA
- slc4a7 (solute carrier family 4, sodium bicarbonate cotransporter, member 7): enables, IEA

Further genes annotated to more specific terms (21):
- slc26a2 (solute carrier family 26 member 2)
- slc39a12 (solute carrier family 39 (zinc transporter), member 12)
- slc26a6 (solute carrier family 26 member 6)
- slc39a14 (solute carrier family 39 (zinc transporter), member 14)
- slc39a8 (solute carrier family 39 (zinc transporter), member 8)
- slc4a4 (solute carrier family 4 member 4)
- slc26a4.3 (solute carrier family 26 member 4 gene 3)
- slc26a3 (solute carrier family 26, member 3, gene 1)
- slc26a7 (solute carrier family 26 (anion exchanger), member 7)
- slc26a1 (solute carrier family 26 (anion exchanger), member 1)
- slc39a10 (solute carrier family 39 member 10)
- slc4a9 (solute carrier family 4 member 9)
- LOC105947015 (solute carrier family 26 member 6-like)
- slc39a4 (solute carrier family 39 (zinc transporter), member 4)
- slc39a5 (solute carrier family 39 (zinc transporter), member 5)
- slc39a6 (solute carrier family 39 (zinc transporter), member 6)
- slc4a5 (solute carrier family 4 member 5)
- slc26a4l (solute carrier family 26 member 4 like)
- slc26a2.2 (solute carrier family 26 (sulfate transporter), member 2, gene 2)
- slc26a3.2 (solute carrier family 26 member 3)
- slc26a5 (solute carrier family 26 member 5)
